Gene list: GOBP_LUTEINIZATION
Species: Mus musculus
Database: MSigDB 2026.2.Mm, GO biological process
Description: luteinization
Exact source: GO:0001553

Members (15):
- Mmp2 (matrix metallopeptidase 2)
- Inhba (inhibin beta-A)
- Pdgfra (platelet derived growth factor receptor, alpha polypeptide)
- Nr5a1 (nuclear receptor subfamily 5, group A, member 1)
- Gdf9 (growth differentiation factor 9)
- Schip1 (schwannomin interacting protein 1)
- Fzd4 (frizzled class receptor 4)
- Plekha1 (pleckstrin homology domain containing A1)
- Mfn2 (mitofusin 2)
- Retn (resistin)
- Ptprn (protein tyrosine phosphatase receptor type N)
- Stat5a (signal transducer and activator of transcription 5A)
- Stat5b (signal transducer and activator of transcription 5B)
- Runx1 (runt related transcription factor 1)
- Sgpl1 (sphingosine phosphate lyase 1)
